# protein localization to cilium

Organism: Rattus norvegicus
Source: Gene Ontology annotations
Aspect: biological process
Evidence codes: IBA biological aspect of ancestor; IDA direct assay; IEA electronic annotation; ISO sequence orthology; ISS sequence or structural similarity

A process in which a protein is transported to, or maintained in, a location within a cilium.

Genes annotated directly (13):
- Arl6 (ARF like GTPase 6): acts upstream of or within, ISO | involved in, IBA; IEA
- Asap1 (ArfGAP with SH3 domain, ankyrin repeat and PH domain 1): involved in, ISS; ISO
- Dnaaf11 (dynein axonemal assembly factor 11): acts upstream of or within, ISO | involved in, IEA
- Fam149b1 (family with sequence similarity 149, member B1): involved in, IBA; ISO
- Fsip2 (fibrous sheath-interacting protein 2): acts upstream of or within positive effect, ISO | involved in, ISO
- Ift20 (intraflagellar transport 20): acts upstream of or within, IDA PMID:16775004; ISO | involved in, IBA
- Micall1 (MICAL-like 1): involved in, ISS; ISO
- Pde6d (phosphodiesterase 6D): involved in, IEA
- Ropn1 (rhophilin associated tail protein 1): acts upstream of or within, ISO | involved in, ISS
- Ttc21b (tetratricopeptide repeat domain 21B): acts upstream of or within, ISO | involved in, IBA; IEA
- Tub (TUB bipartite transcription factor): acts upstream of or within, ISO | involved in, IBA
- Tulp1 (TUB like protein 1): involved in, IBA
- Tulp3 (TUB like protein 3): acts upstream of or within, ISO | involved in, IBA; ISO

Genes annotated directly: acts upstream of or within, ISO (10):
- Arf4 (ARF GTPase 4)
- Ccdc39 (coiled-coil domain 39 molecular ruler complex subunit)
- Cdk20 (cyclin-dependent kinase 20)
- Csnk1d (casein kinase 1, delta)
- Dync2h1 (dynein cytoplasmic 2 heavy chain 1)
- Dzip1 (DAZ interacting zinc finger protein 1)
- Dzip1l (DAZ interacting zinc finger protein 1-like)
- Tbc1d32 (TBC1 domain family, member 32)
- Zfp423 (zinc finger protein 423)
- Zmynd10 (zinc finger, MYND-type containing 10)

Genes annotated directly: involved in, ISO (6):
Arl3, Bbs9, Ccdc40, Drc4, Snx10, Wdr35

Genes annotated directly: involved in, IEA; ISO (4):
- Atp6v1d (ATPase H+ transporting V1 subunit D)
- Bbs1 (Bardet-Biedl syndrome 1)
- Bbs4 (Bardet-Biedl syndrome 4)
- Cep78 (centrosomal protein 78)

Genes annotated directly: acts upstream of or within, ISO | involved in, IEA; ISO (4):
- Ift122 (intraflagellar transport 122)
- Ift140 (intraflagellar transport 140)
- Nme4 (NME/NM23 nucleoside diphosphate kinase 4)
- Rab11fip3 (RAB11 family interacting protein 3)

Genes annotated directly: involved in, ISS; IEA; ISO (4):
Ehd1, Rab11a, Ift56, Rab8a

Further genes annotated to more specific terms (37):
- Cfap53 (cilia and flagella associated protein 53)
- Wdr19 (WD repeat domain 19)
- Arrb1 (arrestin, beta 1)
- Mapk15 (mitogen-activated protein kinase 15)
- Rab29 (RAB29, member RAS oncogene family)
- Iqce (IQ motif containing E)
- Bloc1s6 (biogenesis of lysosomal organelles complex 1 subunit 6)
- Bbip1 (BBSome interacting protein 1)
- Cplane1 (ciliogenesis and planar polarity effector complex subunit 1)
- Nphp4 (nephrocystin 4)
- Cc2d2a (coiled-coil and C2 domain containing 2A)
- Dnah11 (dynein, axonemal, heavy chain 11)
- Arl13b (ARF like GTPase 13B)
- Gpr45 (G protein-coupled receptor 45)
- Tctn1 (tectonic family member 1)
- Dtnbp1 (dystrobrevin binding protein 1)
- Rabep1 (rabaptin, RAB GTPase binding effector protein 1)
- Gfy (golgi-associated, olfactory signaling regulator)
- Pcare (photoreceptor cilium actin regulator)
- Zdhhc3 (zDHHC palmitoyltransferase 3)
- Odad4 (outer dynein arm docking complex subunit 4)
- Arrb2 (arrestin, beta 2)
- Spata7 (spermatogenesis associated 7)
- Cfap58 (cilia and flagella associated protein 58)
- Rom1 (retinal outer segment membrane protein 1)
- Rpgr (retinitis pigmentosa GTPase regulator)
- Gga1 (golgi associated, gamma adaptin ear containing, ARF binding protein 1)
- Trip11 (thyroid hormone receptor interactor 11)
- Invs (inversin)
- Tctn2 (tectonic family member 2)
- Efcab7 (EF-hand calcium binding domain 7)
- Kif3a (kinesin family member 3a)
- Exoc4 (exocyst complex component 4)
- Ift80 (intraflagellar transport 80)
- Arl13a (ARF like GTPase 13A)
- Exoc7 (exocyst complex component 7)
- Tmem107 (transmembrane protein 107)

Identifier: GO:0061512
Parent terms: is a protein localization to organelle
Child terms with annotated genes: protein localization to non-motile cilium (24); protein localization to motile cilium (7); protein localization to ciliary membrane (16); protein localization to ciliary inversin compartment (1); protein localization to ciliary transition zone (8)
